Pancreatic neoplasms
Homo sapiens, miEAA, MNDR precursor

microRNAs (127):
- hsa-mir-106a
- hsa-mir-122
- hsa-mir-34b
- hsa-mir-124-2
- hsa-let-7a-1
- hsa-mir-124-3
- hsa-mir-210
- hsa-mir-182
- hsa-let-7i
- hsa-mir-486-1
- hsa-let-7e
- hsa-mir-204
- hsa-mir-30c-2
- hsa-mir-451a
- hsa-mir-126
- hsa-mir-429
- hsa-mir-200a
- hsa-mir-214
- hsa-mir-100
- hsa-mir-222
- hsa-mir-545
- hsa-mir-155
- hsa-mir-101-1
- hsa-mir-143
- hsa-mir-376a-1
- hsa-mir-22
- hsa-let-7g
- hsa-mir-27a
- hsa-mir-200c
- hsa-mir-125b-2
- hsa-mir-146b
- hsa-let-7f-2
- hsa-mir-10b
- hsa-mir-23b
- hsa-mir-24-1
- hsa-mir-552
- hsa-mir-628
- hsa-mir-200b
- hsa-mir-192
- hsa-mir-26a-1
- hsa-mir-152
- hsa-mir-34c
- hsa-mir-31
- hsa-mir-375
- hsa-let-7a-2
- hsa-mir-216b
- hsa-mir-627
- hsa-mir-224
- hsa-mir-211
- hsa-mir-296
- hsa-mir-107
- hsa-mir-141
- hsa-mir-29b-1
- hsa-mir-17
- hsa-mir-190a
- hsa-mir-373
- hsa-mir-95
- hsa-mir-1236
- hsa-mir-708
- hsa-mir-194-2
- hsa-mir-148b
- hsa-let-7c
- hsa-mir-20a
- hsa-mir-132
- hsa-mir-221
- hsa-mir-130b
- hsa-mir-548d-2
- hsa-mir-625
- hsa-let-7d
- hsa-mir-654
- hsa-mir-197
- hsa-mir-101-2
- hsa-mir-16-1
- hsa-mir-29a
- hsa-mir-548d-1
- hsa-mir-217
- hsa-mir-425
- hsa-mir-1825
- hsa-mir-16-2
- hsa-mir-199b
- hsa-mir-148a
- hsa-mir-125b-1
- hsa-mir-134
- hsa-mir-378a
- hsa-mir-135b
- hsa-mir-96
- hsa-let-7b
- hsa-mir-26a-2
- hsa-mir-183
- hsa-mir-150
- hsa-mir-218-1
- hsa-mir-124-1
- hsa-mir-208a
- hsa-mir-25
- hsa-mir-301a
- hsa-mir-769
- hsa-mir-99a
- hsa-mir-196a-2
- hsa-mir-92a-1
- hsa-mir-21
- hsa-mir-145
- hsa-mir-619
- hsa-mir-27b
- hsa-mir-1287
- hsa-let-7a-3
- hsa-mir-194-1
- hsa-mir-484
- hsa-mir-338
- hsa-mir-146a
- hsa-mir-34a
- hsa-mir-203a
- hsa-let-7f-1
- hsa-mir-218-2
- hsa-mir-582
- hsa-mir-630
- hsa-mir-216a
- hsa-mir-10a
- hsa-mir-451b
- hsa-mir-15a
- hsa-mir-196b
- hsa-mir-196a-1
- hsa-mir-511
- hsa-mir-1180
- hsa-mir-589
- hsa-mir-497
- hsa-mir-603
- hsa-mir-142
